Organism: Homo sapiens
Source: HGNC gene groups

Members (19):
- PLCD1 (phospholipase C delta 1)
- PLA2G4D (phospholipase A2 group IVD)
- PLCG1 (phospholipase C gamma 1)
- PLA2G4A (phospholipase A2 group IVA)
- PLCB3 (phospholipase C beta 3)
- PLA2G4E (phospholipase A2 group IVE)
- PLCE1 (phospholipase C epsilon 1)
- PLCD4 (phospholipase C delta 4)
- PLCH1 (phospholipase C eta 1)
- PLCL2 (phospholipase C like 2)
- PLCB1 (phospholipase C beta 1)
- PLA2G4F (phospholipase A2 group IVF)
- PLCZ1 (phospholipase C zeta 1)
- PLCL1 (phospholipase C like 1 (inactive))
- PLCG2 (phospholipase C gamma 2)
- PLA2G4B (phospholipase A2 group IVB)
- PLCB4 (phospholipase C beta 4)
- PLCD3 (phospholipase C delta 3)
- PLCB2 (phospholipase C beta 2)

Gene group: C2 domain containing phospholipases
Identifier: HGNC group 832
Parent terms: subgroup of C2 domain containing
